Organism: Homo sapiens
Source: Enrichr library CCLE Proteomics 2020
Set type: proteins with high abundance in a cell line or tissue by mass spectrometry
Resource: https://portals.broadinstitute.org/ccle

Genes (741):
AARSD1, ACAP1, ACP1, ACSM3, ACTG1, ACYP1, ACYP2, ADAT2, ADI1, ADSS2, AIF1, AIMP1, AKAP19, AKIRIN2, AKR1A1, AKT1S1, ALDH16A1, AMOTL1, ANAPC16, ANK1, ANKLE1, ANKRD16, ANKRD27, ANP32B, APBB1IP,
APOBR, APOC1, APOC2, APOE, ARAP1, ARHGAP15, ARRB2, ASMTL, ASNSD1, ASXL3, ATG4A, ATP2A1, ATP5F1D, ATP5IF1, ATP5MJ, ATXN3, AVEN, BABAM1, BABAM2, BACH1, BANK1, BBC3, BCL2L11, BCR, BDH1,
BHMT, BIN1, BIN2, BLVRB, BMP2K, BOP, BSDC1, BTF3, BTF3L4, BTK, C15orf40, C1orf50, C2orf68, C8orf33, C9orf78, CA1, CA13, CA8, CAAP1, CALB1, CALML3, CALR, CARD8, CARD9, CASP3,
CBFA2T3, CBFB, CBS, CCDC102B, CCDC28B, CCNQ, CCRL2, CCS, CCT4, CD33, CD34, CD38, CD53, CD82, CD84, CDC34, CEBPG, CENPC, CEP170, CEP68, CFAP298, CFD, CFDP1, CFH, CFP,
CHAC1, CHD1L, CHEK2, CHTF8, CIAPIN1, CIRSR, CKB, CLEC11A, CLIC2, CMPK1, CMTM5, CNBP, CNN2, CNRIP1, COL23A1, COL25A1, CORO7, COX6B1, CR1, CRACD, CRBN, CRIPT, CROCC, CRTC1, CRYM,
CSF2RA, CST1, CTH, CUTA, CWC15, CZIB, DCAF7, DCUN1D1, DDAH2, DDX3Y, DFFA, DHPS, DHRS11, DIP2A, DKC1, DLC1, DNAH9, DNAJA1, DNAJB1, DNAJC24, DNAJC6, DNAJC8, DNAJC9, DNMT1, DNPH1,
DOCK1, DOCK2, DOK2, DPH1, DPH2, DYNC1I1, DYNC1I2, E2F3, EDF1, EEF1A1, EEF2K, EFL1, EIF1, EIF1AY, EIF2B5, EIF2D, EIF3G, EIF3I, EIF3J, EIF3K, EIF4A2, EIF4B, EIF4EBP1, EIF4ENIF1, EIF4G1,
EIF5A, EIPR1, ELOF1, ENOX1, ENPP3, ENY2, EPB41, EPHX2, EPS15, EPSTI1, ERG, ERI1, ESAM, ESD, EVL, EXOC3L2, EXOSC6, F2, F9, FABP6, FAF1, FAH, FAM107B, FAM117A, FAM117B,
FAM193B, FAM204A, FAM222B, FAM89A, FAT4, FAU, FBXO21, FBXO30, FBXO5, FBXO7, FCGR2A, FER, FHL3, FHOD1, FNBP1, FNTB, FOXO3, FSAF1, FTSJ1, FXN, FYB1, FYRD1, GAB2, GABPA, GABPB1,
GAGE7, GALK2, GART, GATA1, GATA2, GATAD2A, GATD3, GCA, GDI2, GGACT, GLRX3, GMFB, GMNN, GMPR, GNG7, GOLGA8Q, GPATCH11, GPATCH2L, GPI, GPN3, GPSM3, GRAP2, GRB10, GSTM2, GTF2E2,
GTF2F1, GTF3A, GTPBP1, GTPBP3, GTSF1, HAUS1, HAUS2, HAUS3, HAUS4, HAUS6, HAUS8, HAVCR2, HBB, HBD, HBE1, HBG1, HBG2, HBS1L, HBZ, HDAC7, HDIP1, HEPHL1, HGH1, HHEX, HINT1,
HLA-DMB, HLA-DPA1, HLA-DPB1, HLA-DQB1, HLA-DRA, HLA-DRB1, HLA-DRB3, HLA-DRB4, HMGB2, HMGN1, HMMR, HNRNPAB, HNRNPD, HOXB9, HSPA8, HYCC2, ICAM2, ICAM5, IGFLR1, IKBKG, IKZF5, IL16, IL1B, IMMP2L, ING2,
IRX5, ITGA2B, ITGA4, ITGAM, ITGB2, ITPA, KATNA1, KATNB1, KDM4A, KHDC4, KHK, KIAA0232, KIAA1614, KIF2C, KIN, KIZ, KLC4, KLF1, KLF16, KLHDC8B, KMT2B, KTI12, LARP1B, LAT2, LCP2,
LDB1, LDHB, LHPP, LIAS, LIMD2, LIX1L, LMO2, LPIN1, LRCH3, LRMDA, LRRC40, LRRC47, LSM1, LYPLA1, LYPLA2, MAP2K1, MAP2K2, MAP3K7, MAPKAPK3, MATK, MBD3, MCM10, MECP2, MED17, MED26,
MED31, MEF2C, MEIS2, MESD, METAP1, METTL3, MEX3B, MEX3C, MIB2, MICAL2, MIIP, MKRN2, MKRN3, MLST8, MMP10, MNX1, MPC2, MPP1, MRPS12, MTAP, MTERF2, MTFR1L, MTMR12, MTMR14, MTSS1,
MYB, MYL4, MYO1F, MYOM2, MYZAP, N4BP2L1, NAA10, NAA80, NARF, NCF4, NCKAP5L, NCOA1, NDRG2, NDUFAF3, NDUFS4, NECAP2, NEFM, NEK9, NFATC3, NFE2, NFE2L3, NFKB1, NHP2, NHSL2, NOL7,
NOLC1, NOSIP, NQO2, NUDT5, NUP58, OARD1, OBI1, OSTF1, OTC, OTUD3, OTUD6B, OTX2, PABPC1, PABPC1L, PAFAH1B2, PAK2, PAK3, PARVG, PBX2, PCMT1, PCNT, PCYT1A, PCYT1B, PDCD2L, PDCD4,
PDCD5, PDRG1, PEAR1, PECAM1, PFDN2, PFDN6, PFN1, PHACTR4, PHF19, PHF23, PIH1D1, PIK3CB, PITX1, PITX2, PLAGL2, PLCB2, PLEKHO2, PLIN2, PLXNC1, PM20D2, PNPO, POLR2F, POLR2M, POLR3D, POLR3G,
POTEI, PPCDC, PPCS, PPHLN1, PPID, PPIF, PPIG, PPIH, PPIL3, PPM1B, PPP1R11, PPP1R14A, PPP1R2, PPP1R35, PPP1R8, PPP2R3C, PQBP1, PRDX1, PRG2, PRG4, PRKCB, PRKCG, PRMT2IP, PROSER3, PRRC2A,
PSG4, PSMG4, PSTPIP2, PTER, PTPN18, PTPRC, PYM1, RAB11FIP3, RAB6B, RABEP1, RABEPK, RAD23A, RANGRF, RAP1GAP2, RASGRP2, RAVER1, RAVER2, RBL1, RBM26, RBM42, RBPMS2, RCHY1, RELB, RELT, RENBP,
RFLNB, RGS10, RGS14, RGS18, RGS19, RHAG, RILP, RINL, RNF123, RNF126, RNF169, RNF214, RNF220, RNF6, RPAP3, RPL17, RPL23, RPL23A, RPL30, RPL36AL, RPP14, RPS12, RPS15, RPS17, RPS21,
RPS25, RPS28, RPS4Y1, RPS5, RPS6KA1, RPS6KC1, RPTN, RPTOR, RREB1, RRP36, RTN1, RUNX1, S100A4, SAE1, SAMSN1, SASH3, SCARF1, SCLY, SDCCAG8, SENP1, SEPHS1, SERBP1, SGTA, SH3GLB1, SH3PXD2A,
SH3PXD2B, SHANK3, SHFL, SKIL, SLBP, SLC25A14, SLC4A8, SLK, SLX9, SMAP2, SMNDC1, SMOX, SNRNP27, SNW1, SNX3, SNX5, SOD1, SOSTDC1, SOX12, SP1, SP3, SPAG7, SPI1, SPIN4, SPN,
SPTA1, SRP19, SRRM1, SRSF1, SRSF3, SSB, SSBP3, SSU72, STAC, STAM, STAP1, STARD5, STAT5A, STAT5B, STMN1, STMN2, STMN4, STON2, STYK1, SUB1, SULT1A3, SUMO3, SUV39H2, SVBP, SWSAP1,
SYNCRIP, SYNJ2, SZRD1, TAB1, TAB2, TAF7, TAL1, TANK, TARBP2, TBCA, TBCB, TBCE, TBKBP1, TCEA1, TCEAL8, TCF12, TCF4, TECPR1, TFPT, THEMIS2, THUMPD1, TIAM1, TJAP1, TLK1, TLR9,
TMEM263, TNFRSF10C, TNFRSF8, TNIP1, TNIP2, TNK2, TNNC2, TOMM20, TOMM34, TP53INP2, TPT1, TRIM37, TRIM65, TRIR, TRPC4, TSNARE1, TSNAX, TSR2, TTC1, TTC4, TTC9C, TTK, TTLL12, TTLL4, TUBB2B,
TUT4, TWF2, TXNDC9, UBA2, UBA52, UBAC1, UBE2B, UBE2F, UBE2I, UBE2L3, UBE2M, UBL7, UBN1, UBP1, UBR2, UBXN6, UBXN7, UNKL, UPF3A, UPF3B, UPK2, URI1, UROD, UROS, USH2A,
USP15, USP48, UTP14A, VASP, VCPIP1, VIPR1, VPS37C, VPS72, VRK1, VSIR, VTN, WARS1, WAS, WDR62, WIPF3, WNT11, XPNPEP1, YBX1, YDJC, YOD1, YY1, ZBTB12, ZC3H11A, ZC3H15, ZC3H3,
ZEB1, ZEB2, ZFAND1, ZFAND6, ZKSCAN3, ZKSCAN8, ZNF146, ZNF184, ZNF205, ZNF239, ZNF250, ZNF273, ZNF341, ZNF358, ZNF383, ZNF385B, ZNF410, ZNF451, ZNF526, ZNF557, ZNF564, ZNF566, ZNF574, ZNF600, ZNF609,
ZNF627, ZNF646, ZNF655, ZNF668, ZNF670, ZNF706, ZNF738, ZNF74, ZNF768, ZNF8, ZNF823, ZNF836, ZNHIT1, ZPR1, ZSCAN26, ZYX

Gene list: TF1 HAEMATOPOIETIC AND LYMPHOID TISSUE TenPx37
